synucleinopathy
Rattus norvegicus, Rat Genome Database disease ontology annotations

A neurodegenerative disease that is characterized by the abnormal accumulation of aggregates of alpha-synuclein protein in neurons, nerve fibres or glial cells.

Identifier: DOID:0050890
Synonyms: alpha synucleinopathies; alpha-synucleinopathy; alpha synuclein pathologies; alpha synuclein pathology; a-synucleinopathies; a-synucleinopathy
Parent terms: is a neurodegenerative disease; is a Proteostasis Deficiencies
Child terms with annotated genes: Parkinson's disease (275); multiple system atrophy (36)
Evidence codes: IEP expression pattern; IMP mutant phenotype; ISO sequence orthology

Genes annotated directly (7):
- Snca (synuclein alpha): ISO from CTD PMID:34332006
- Kif1b (kinesin family member 1B): IEP PMID:19295143
- Lrrk2 (leucine-rich repeat kinase 2): ameliorates, IMP PMID:24927544
- Kif1a (kinesin family member 1A): IEP PMID:19295143
- Dctn2 (dynactin subunit 2): IEP PMID:19295143
- Lrrk2<em1Sage>: ameliorates, IMP PMID:24927544
- Dctn1 (dynactin subunit 1): IEP PMID:19295143

Further genes annotated to more specific terms (298):
Pde10a, Nup62, Slc6a3, Il1b, Nqo1, Esr2, Atp2b3, Taldo1, Eif4g1, Gigyf2, Il6, Ambra1, RT1-Db1, Serpinf1, mt-Nd2, S100b, Hspa8, Mir132, RT1-Da, Vdac1, Atp13a2, Ogg1, Tuba8, Fbp1, mt-Nd3,
Rps8, Nefl, Sncb, Dnajc13, Mir29b1, Ntsr1, Drd1, Vps35, Tmem230, Ccn2, Anxa5, Fbxo7, Nhsl2, Drd3, Rpl6, Sdha, Gsto1, Ptgis, L1cam, Rtl9, Mir1, Nqo2, Park7<em1Sage>, mt-Atp6, mt-Nd5,
Aif1, A2m, Slc39a14, Lep, Podxl, Grk3, Akt1, Mir34c, Gsk3b, Mag, Wars2, Nr4a1m1Mcwi, Hmox1, Vac14, Drd5, Slc1a1, Epo, mt-Nd1, Cox10, Minar2, Cast, Vdr, Mir21, Vip, Grk2,
Gba1, Mapt, B2m, Rab32, Gstp1, Mt3, Nox1, Fgb, Dbn1, Gsto2, Atxn3, Prkn, Tnr, Mir301a, Nectin2, Ptn, Cck, Rrn3, Sod1, Rpl23a, Maob, Tcn2, Ndufa13, Gamt, Mapk1,
Axin2, Trpm7, Gopc, Ceacam6, Chrnb3, Tardbp, Mapk3, Ppp2ca, Polg, Ndufs4, Gjb3, Th, Atg7, Ngf, Apaf1, Cyp2d4, Parp1, Kcnn2, Sncg, Egfr, Bsn, Ang, Mir181c, Bdnf, Hgf,
Nanog, Nos1, Grk6, Tbp, Htt, Ephx1, Ddit4, Fez1, Hspd1, Dlg1, Map2, Mir155, Grk5, Gstt1, Pla2g6, Bst1, Spg11, Np4, Coq2, mt-Nd6, Gfap, Tfam, Crp, Pink1<em1Sage>, Cyp2e1,
Cyp1a1, Ndufb8, Sod2, Abl1, Adcy5, Optn, Ngfr, Amer1, Sncaip, Slc38a2, Mtrr, Igf1r, Lpcat1, Ptpa, Slc6a6, Egf, Park7, Cp, Crh, Cacna1g, Uchl1, Bag5, Cntnap2, Hspa9, Hbb-b1,
Kcnj4, Dnajb6, Atp5f1b, Adarb2, Afdn, Gdnf, Rpl14, Faslg, Chchd2, Dnm1l, En1, Srrm2, Vps13c, Tgm6, Twnk, Slc30a10, Ins2, Htra2, Draxin, Atxn7, Mir22, Avp, Tnfrsf1b, Eif2ak2, Tnf,
Edn1, Ddr2, Agtr1a, Ache, Nedd8, Hsf1, mt-Nd4, Adh1c, Hfe, Fcer2, Gatad2b, Ndufs1, Hnmt, Maoa, Nos2, Mir34b, Tnk2, Ddc, Hyou1, Htr1a, Insr, Psap, Penk, Drd2, Pitx3,
Abcb1a, Nat2, Gata1, Hcn3, Eno2, Igf2r, Hspa4, Hspa5, Nr4a2, Pdia3, Nr4a1, Dnajc6, Mir106a, Vwa8, Ppp1r9b, Mir96, Ppargc1a, Ncapg2, Grm5, Gjc2, Hspa1b, Slc18a2, Map3k5, Atm, Pomt2,
Septin14, Pink1, Atxn2, Casp3, Cripto, Plxna1, Gak, Mthfr, Slc11a2, Phka1, Creb1, Ace, Apoe, Spr, Fas, Mir19b1, Hmgcr, Grn, Phactr2, Mir210, Adh7, Dlg4, Trpm2, Hbg1, Mtfp1,
Dbh, Mta1, Septin4, Aldh2, Chchd2l2, P4hb, Erbb2, Gsta4, Gstm1, Fmc1, Gdf5, Col19a1, Arpc3, Aptx, Kmt2d, Casp9, Apoa1, Synj1, Igf2, Tsen54, Gpr37, Klk6, Ndufv2
